Organism: Homo sapiens
Source: Rat Genome Database disease ontology annotations
Evidence codes: EXP inferred from experiment; ISO sequence orthology

Genes annotated directly (13):
- BDNF (brain derived neurotrophic factor): ISO PMID:31609135
- GIP (gastric inhibitory polypeptide): ISO PMID:6140913
- SQSTM1 (sequestosome 1): EXP from CTD PMID:26483381
- MAP1LC3B (microtubule associated protein 1 light chain 3 beta): EXP from CTD PMID:26483381
- OXT (oxytocin/neurophysin I prepropeptide): ISO PMID:31609135
- RAMP2 (receptor activity modifying protein 2): ISO PMID:17335899
- ADM (adrenomedullin): ISO PMID:17335899
- HP (haptoglobin): ISO PMID:19053136
- TDO2 (tryptophan 2,3-dioxygenase): EXP from CTD PMID:7306070
- OXTR (oxytocin receptor): ISO PMID:31609135
- SI (sucrase-isomaltase): ISO PMID:10864000
- ACSL1 (acyl-CoA synthetase long chain family member 1): ISO PMID:15811777
- UGT1A1 (UDP glucuronosyltransferase family 1 member A1): ISO PMID:9841869

Disease: Starvation
Lengthy and continuous deprivation of food. (Stedman, 25th ed)
Identifier: DOID:9005587
Synonyms: Famine; Famines; Starvations
Parent terms: is a Malnutrition
